GO term: cellular response to starvation
Species: Saccharomyces cerevisiae S288C
Database: Gene Ontology annotations
Description: Any process that results in a change in state or activity of a cell (in terms of movement, secretion, enzyme production, gene expression, etc.) as a result of deprivation of nourishment.
Identifier: GO:0009267
Parent terms: is a cellular response to nutrient levels; is a cellular response to stress; is a response to starvation
Child terms with annotated genes: cellular response to nitrogen starvation (51); cellular response to iron ion starvation (6); cellular response to phosphate starvation (7); cellular response to amino acid starvation (24); cellular response to zinc ion starvation (5); cellular response to glucose starvation (33); cellular response to potassium ion starvation (7); regulation of translational initiation in response to starvation (3); cellular response to biotin starvation (1)
Aspect: biological process
Evidence codes: IBA biological aspect of ancestor; IDA direct assay; IEA electronic annotation; IEP expression pattern; IGI genetic interaction; IMP mutant phenotype; NAS non-traceable author statement

Genes annotated directly (24):
- SSA2 (Hsp70 family chaperone SSA2): involved in, IMP PMID:25853343
- KOG1 (ubiquitin-binding TORC1 subunit KOG1): involved in, IMP PMID:12408816; IBA
- ECM21 (Ecm21p): involved in, IMP PMID:32744498
- HST1 (histone deacetylase HST1): involved in, NAS PMID:11711434
- SET3 (histone-binding protein SET3): involved in, NAS PMID:11711434
- DPL1 (sphinganine-1-phosphate aldolase DPL1): involved in, IMP PMID:10329480
- YDJ1 (type I HSP40 co-chaperone YDJ1): involved in, IMP PMID:25853343
- DCS1 (5'-(N(7)-methyl 5'-triphosphoguanosine)-(mRNA) diphosphatase): involved in, IGI with DCS2 PMID:15240832; IMP PMID:15240832; IEA
- HOS2 (histone deacetylase HOS2): involved in, NAS PMID:11711434
- BCY1 (cAMP-dependent protein kinase regulatory subunit BCY1): involved in, IEA
- SUT1 (Sut1p): involved in, IMP PMID:23223039
- PKC1 (protein kinase C): involved in, IDA PMID:32184286
- SIS1 (type II HSP40 co-chaperone SIS1): involved in, IMP PMID:25853343
- GRH1 (Grh1p): involved in, IMP PMID:20156967
- HOS4 (Hos4p): involved in, NAS PMID:11711434
- YPF1 (aspartic endopeptidase): involved in, IMP PMID:25454947
- DCS2 (5'-(N(7)-methyl 5'-triphosphoguanosine)-(mRNA) diphosphatase): involved in, IGI with DCS1 PMID:15240832; IEA
- SIF2 (Sif2p): involved in, NAS PMID:11711434
- CPR1 (peptidylprolyl isomerase CPR1): involved in, NAS PMID:11711434
- DDR2 (Ddr2p): involved in, IEP PMID:9473471
- SUT2 (Sut2p): involved in, IMP PMID:26448198
- VPS13 (membrane morphogenesis protein VPS13): involved in, IMP PMID:32690699
- SNT1 (Snt1p): involved in, NAS PMID:11711434
- TAX4 (Tax4p): involved in, IGI with IRS4 PMID:18298591

Genes annotated directly: involved in, IBA (8):
CLA4 ERT1 GSM1 GTR1 GTR2 SKM1 STE20 VPS41

Complexes and other annotated entities (2):
- HDA1 histone deacetylase complex: involved in, IDA PMID:40248913
- SET3C histone deacetylase complex: involved in, NAS PMID:11711434

Further genes annotated to more specific terms (117):
AFT1, AFT2, AMS1, ARL1, ASP3-1, ASP3-2, ASP3-3, ASP3-4, ATG1, ATG11, ATG13, ATG14, ATG17, ATG29, ATG39, ATG40, ATG41, ATG42, ATG45, ATG5, ATG7, ATG8, BET3, BFR1, CCL1,
CUE5, DHH1, EDC3, ELM1, ENA1, FET3, FET5, GAT4, GCN1, GCN2, GCN20, GCN4, GIR2, GMC1, IML1, KIN28, LSM4, MGA2, MIP1, MSN2, MSN4, MTC5, MTL1, NPP1, NPR2,
NPR3, NRS1, OPI1, PAT1, PBP1, PHM8, PHO4, PHO5, PHO81, PIK1, PPN2, PRC1, PSR1, PSR2, PUB1, PUF3, RAS2, RBG1, RBG2, REG1, RIM15, RIM4, RPD3, RPS10A, RPS10B,
RTS3, SAK1, SDS23, SDS24, SEH1, SIP2, SIP5, SNF1, SNF12, SNF2, SNF4, SSB2, STT4, SWI1, TAG1, TEF1, TEF2, TIF4631, TIF4632, TMT1, TOR1, TOR2, TOS3, TPS2, UME6,
VHR1, VPS15, VPS27, VPS30, VPS34, VPS38, WHI2, XBP1, XRN1, YGR130C, YIH1, YKR075C, YOR062C, YPT6, YVH1, ZAP1, ZNG1
